Organism: Homo sapiens
Source: Harmonizome dataset GO Molecular Function Annotations 2025
Set type: molecular function
Association: gene-molecular function associations from curated gene annotations
Measurement: association by literature curation

Genes (13):
CAMSAP1, CAMSAP2, CAMSAP3, CEP290, HAUS4, HAUS7, MACF1, NUMA1, TUBGCP2, TUBGCP3, TUBGCP4, TUBGCP5, TUBGCP6

Gene set: microtubule minus-end binding
Interacting selectively and non-covalently with the minus end of a microtubule. (Gene Ontology, GO_0051011)
Link: http://amigo.geneontology.org/amigo/term/GO:0051011
